Organism: Rattus norvegicus
Source: Gene Ontology annotations
Aspect: biological process
Evidence codes: IBA biological aspect of ancestor; IEA electronic annotation; ISO sequence orthology

Genes annotated directly (1):
- Akna (AT-hook transcription factor): involved in, IBA; IEA; ISO

GO term: neuroblast delamination
The negative regulation of cell adhesion process in which a neuroblast splits off of a neurectodermal sheet.
Identifier: GO:0060234
Parent terms: is a delamination
